Disease: hypertrophic cardiomyopathy 11
Species: Danio rerio
Database: Alliance of Genome Resources disease annotations
Description: A familial hypertrophic cardiomyopathy that has material basis in heterozygous mutation in the ACTC1 gene on chromosome 15q14.
Identifier: DOID:0110317
Synonyms: cardiomyopathy familial hypertrophic 11; CMH11
Parent terms: is a familial hypertrophic cardiomyopathy
Evidence codes: IEA electronic annotation

Associated genes (7):
- acta1a (actin alpha 1, skeletal muscle a): implicated via orthology, IEA based on Act88F (Dme)
- acta1b (actin alpha 1, skeletal muscle b): implicated via orthology, IEA based on Act88F (Dme)
- actb1 (actin, beta 1): implicated via orthology, IEA based on Act57B (Dme)
- actc1a (actin alpha cardiac muscle 1a): implicated via orthology, IEA based on ACTC1 (Hsa)
- actc1b (actin alpha cardiac muscle 1b): implicated via orthology, IEA based on ACTC1 (Hsa), Act88F (Dme)
- actc2 (actin, alpha, cardiac muscle 2): implicated via orthology, IEA based on ACTC1 (Hsa)
- acte1 (actin, epsilon 1): implicated via orthology, IEA based on Act88F (Dme)
